microRNA set: Bptf
Species: Mus musculus
Database: miEAA, miRTarBase mature

microRNAs (6):
- mmu-miR-34b-5p
- mmu-miR-136-5p
- mmu-miR-181a-5p
- mmu-miR-149-5p
- mmu-miR-9-5p
- mmu-miR-758-3p
